Organism: Homo sapiens
Source: ChEA3 tissue library, liver
Content: genes co-expressed with the factor in samples of this tissue

Co-expressed genes (300):
SF3B1, DMTF1, CEP290, PNISR, TIA1, ZNF418, VPS54, ZNF594, UBN2, EEF1A1P5, KIAA0753, RBM33, USP34, ZNF224, TIGD7, CTC-471F3.5, CEP95, NFAT5, CCDC14, ZC3H11A, UTRN, ZNF507, ZFP28, SENP6, ZKSCAN8,
LNPEP, TSC1, ZNF667, ZNF146, RBBP6, BLTP1, OGA, SP3, TNKS, MATR3, ZNF514, ZNF577, PUM2, WDR27, SUPT7L, PRP4K, MARCHF7, ZNF625, TBCK, POLI, PAXBP1, ZNF548, GOLGB1, SUGP2, NPHP3,
BRAF, PPWD1, BAZ2B, ZNF776, CHD9, GJA1P1, CCNT2, PARD3B, CTBP2P7, ANKRD17, BDP1, LUC7L3, MAP4K4, FNBP4, ZNF266, SMARCAD1, SOS1, FIGN, TTC3, ZNF510, ZNF711, FRAS1, HNRNPDL, EPC2, TTC14,
ZZZ3, NKTR, WDR33, ZNF841, FMNL2, RP11-759A9.2, OGT, DYRK1A, BNIP3P27, RSRC2, REV1, PGAP1, PRKD3, ZFC3H1, RIF1, ZNF621, ZNF780B, WDR35, RABGAP1, TRMT13, RBM5, GPBP1, ZNF417, QSER1, MTX3,
ROCK2, ZNF10, ZFP62, NSD3, SLF2, ZNF737, ZNF251, SFSWAP, TCERG1, CSRNP3, KDM3A, ZC3H7A, TUT4, HP1BP3, CCT7P2, TPM3P7, ATRX, RICTOR, FER, PCF11, SCAF8, DDX17, SREK1, ZNF561, RP11-290L7.3,
RBAK, BRWD1, ZMYM4, PRPF40A, DPY19L3, S100PBP, RP11-777B9.5, ZNF559, SPATA31H1, ZNF708, ZNF419, KDM5B, NIP7P2, FBXO11, VPS13B, HYDIN2, MKRN5P, GTF2I, SRSF11, AHSA2P, ZNF263, ZNF721, RP4-733B9.1, ZNF606, RBMS1,
AC012066.1, RP11-546M4.1, SETD5, ATAD2B, CPSF6, RBM12B, TSGA10, CDK6, ZNF286A, ZNF704, NSD1, KDM3B, PRPF39, DYNC1LI2, ATM, UBXN7, SMC5, AC019097.7, TPT1P8, ZNF43, CDK13, PIKFYVE, TRIM33, AC007041.2, BRD7,
ZDHHC17, ZNF623, MTR, TNRC6A, ZNF354C, CTD-2027I19.2, TAS2R39, CTD-2535L24.2, MTHFD2P6, ZNF182, AC013410.1, NR2C2, ZNF655, RP11-50B3.1, LSM14A, IFNWP15, INO80D, PURB, RPL23AP35, MTF2, GTF3AP5, ZSCAN30, NR2C1, RPL23AP29, ZNF738,
MTCO1P30, PPP1R9A, CTAGE12P, RP11-520B13.8, PPATP1, ZNF443, TMEM131, NAA25, ZNF234, MAML2, RP11-107C10.1, AC007386.3, ZNF789, ZNF875, WDFY3, ASXL2, THAP12P4, ZNF135, ZFR, ZNF767P, DDX3P2, NIPBL, TASOR, ETAA1, KIDINS220,
RPS20P1, RPGRIP1L, LATS1, DNAJC10, ALDH7A1P2, SETP21, NPIPA1, AC017079.3, RP4-669B10.6, NREP, WAC, ZNF207, AC017028.1, TTC21B, TPR, KRIT1, GIGYF2, CAND1, RASA1, NPIPB9, MARF1, OR1L6, BIRC6, EXOC1, ZNF260,
ZNF605, PHIP, ZNF827, DCAF17, TP53BP1, RP11-174O3.4, PCNX4, PPP2R2DP1, PCM1, AC018442.1, RP11-109M19.4, NKD1, DDX6, ZNF528, PHB1P6, IFT172, CTC-559E9.9, RP11-674I16.1, ZFP2, ZNF160, USP47, THOC1, RP11-995C19.2, MSL1, RBM39,
COX5BP3, KANSL1L, GGA2, VPS13A, ZRANB2, KCTD9P5, ZNF549, ZNF608, ZNF431, UBR5, ALMS1, SETD2, TEX10, CCDC88A, VIRMA, VDAC1P13, USP25, ZNF329, ZSCAN26, ZNF225, RBM26, ZNF304, ATF7IP, ZNF235, KMT2C

Transcription factor: ZNF84 (zinc finger protein 84)
